Organism: Mus musculus
Source: NCI-Nature Pathway Interaction Database, Enrichment Map gene sets
Note: members projected from human orthologs

Genes (42):
- Adam10 (a disintegrin and metallopeptidase domain 10)
- Apc (APC, WNT signaling pathway regulator)
- Aph1b (aph1 homolog B, gamma secretase subunit)
- Axin1 (axin 1)
- Btrc (beta-transducin repeat containing protein)
- Ccnd1 (cyclin D1)
- Crebbp (CREB binding protein)
- Csnk1a1 (casein kinase 1, alpha 1)
- Ctbp1 (C-terminal binding protein 1)
- Ctnnb1 (catenin beta 1)
- Dkk1 (dickkopf WNT signaling pathway inhibitor 1)
- Dkk2 (dickkopf WNT signaling pathway inhibitor 2)
- Dll1 (delta like canonical Notch ligand 1)
- Dtx1 (deltex 1, E3 ubiquitin ligase)
- Dvl1 (dishevelled segment polarity protein 1)
- Fbxw11 (F-box and WD-40 domain protein 11)
- Fos (Fos proto-oncogene, AP-1 transcription factor subunit)
- Frat1 (frequently rearranged in advanced T cell lymphomas)
- Fzd1 (frizzled class receptor 1)
- Gsk3b (glycogen synthase kinase 3 beta)
- Hdac1 (histone deacetylase 1)
- Hnf1a (HNF1 homeobox A)
- Jun (Jun proto-oncogene, AP-1 transcription factor subunit)
- Kremen2 (kringle containing transmembrane protein 2)
- Lrp6 (low density lipoprotein receptor-related protein 6)
- Map3k7 (mitogen-activated protein kinase kinase kinase 7)
- Mapk1 (mitogen-activated protein kinase 1)
- Mapk3 (mitogen-activated protein kinase 3)
- Myc (Myc proto-oncogene, bHLH transcription factor)
- Ncstn (nicastrin)
- Nkd1 (naked cuticle 1)
- Nlk (nemo like kinase)
- Notch1 (notch 1)
- Ppard (peroxisome proliferator activator receptor delta)
- Ppp2r5d (protein phosphatase 2, regulatory subunit B', delta)
- Psen1 (presenilin 1)
- Rbpj (recombination signal binding protein for immunoglobulin kappa J region)
- Tab1 (TGF-beta activated kinase 1/MAP3K7 binding protein 1)
- Tle1 (transducin-like enhancer of split 1)
- Tle5 (TLE family member 5, transcriptional modulator)
- Wif1 (Wnt inhibitory factor 1)
- Wnt1 (WNT family member 1)

Pathway: Presenilin action in Notch and Wnt signaling
